intracellular triglyceride homeostasis
Canis lupus familiaris, Gene Ontology annotations

A homeostatic process involved in the maintenance of a steady state level of triglyceride within a cell.

Identifier: GO:0035356
Synonyms: cellular triglyceride homeostasis
Parent terms: is a intracellular chemical homeostasis; is a triglyceride homeostasis
Aspect: biological process
Evidence codes: IEA electronic annotation

Genes annotated directly: involved in, IEA (5):
- C1QTNF3 (C1q and TNF related 3)
- DGAT2 (diacylglycerol O-acyltransferase 2)
- LDAH (lipid droplet associated hydrolase)
- NR1H4 (nuclear receptor subfamily 1 group H member 4)
- PNPLA2 (patatin like phospholipase domain containing 2)
